EML5
Homo sapiens, miEAA, NPInter mature

microRNAs (12):
hsa-miR-1323 hsa-miR-139-3p hsa-miR-147b-3p hsa-miR-15a-3p hsa-miR-183-3p hsa-miR-221-3p hsa-miR-373-3p hsa-miR-4307 hsa-miR-548v hsa-miR-582-3p hsa-miR-877-3p hsa-miR-921
